Gene set: jak
Species: Homo sapiens
Database: Harmonizome dataset GeneRIF Biological Term Annotations
Set type: biological term
Association: gene-biological term associations from literature-supported statements describing functions of genes
Measurement: association by literature curation

Genes (26):
AKT1 ASB2 BCL2L1 BRCA1 CCL5 CEBPA CEBPG CSF2RB GH1 IFNG IGF1 IKBKB IL5RA IL6 JAK1 JAK2 JAK3 JAKMIP1 LEPR LIF MAPK14 PTPN2 PTPN6 STAT1 STAT3
TYK2
